LASP1 (Homo sapiens): relations recorded in curated interaction databases

LASP1 interacts with ACD (IntAct/BioGRID) [PMID 21044950]; ACTA1 (HPRD) [PMID 12571245]; ACTB (BioGRID/HPRD) [PMID 9848085, 34079125]; ACTC1 (HPRD) [PMID 9848085]; ACTMAP (IntAct/BioGRID) [PMID 32296183]; ACTR3 (BioGRID) [PMID 25982273]; ADAM10 (IntAct) [PMID 25036101]; AHCY (IntAct) [PMID 28877994]; AHNAK (BioGRID) [PMID 26344197]; ANKS1A (BioGRID) [PMID 32296183]; AP3M1 (BioGRID) [PMID 25982273]; API5 (BioGRID) [PMID 25982273]; ARFGAP1 (BioGRID) [PMID 26344197]; ARHGEF15 (BioGRID) [PMID 25416956]; ARHGEF16 (IntAct/BioGRID) [PMID 32296183]; ARID5A (IntAct/BioGRID) [PMID 32296183]; ATG16L1 (BioGRID) [PMID 30196744]; ATN1 (IntAct) [PMID 32814053]; ATP1A1 (BioGRID) [PMID 35681168]; ATXN1 (IntAct/BioGRID) [PMID 23275563, 32296183, 32814053]; BACE2 (IntAct) [PMID 32814053]; BAG4 (IntAct/BioGRID) [PMID 32296183]; BAHD1 (IntAct/BioGRID) [PMID 32296183]; BHLHE40 (IntAct/BioGRID) [PMID 32296183]; BICD1 (BioGRID) [PMID 28718761].
LASP1 interacts with BICD2 (BioGRID) [PMID 28718761]; BMI1 (IntAct) [PMID 34316702]; BOLL (IntAct) [PMID 32296183]; BRD4 (BioGRID) [PMID 32416067]; BTF3 (BioGRID) [PMID 33644029]; C11orf65 (IntAct/BioGRID) [PMID 26186194, 28514442, 33961781]; C14orf119 (IntAct/BioGRID) [PMID 32296183]; CAMK2A (IntAct/BioGRID) [PMID 32296183]; CANX (IntAct/BioGRID) [PMID 29568061]; CATSPER1 (IntAct/BioGRID) [PMID 32296183]; CCDC8 (BioGRID) [PMID 24711643]; CCNF (BioGRID) [PMID 36114006]; CD81 (BioGRID) [PMID 23463506]; CDH1 (BioGRID) [PMID 25468996]; CDK12 (BioGRID) [PMID 25982273]; CDK7 (HPRD) [PMID 12571245]; CDK9 (BioGRID) [PMID 26209609]; CEP170 (IntAct/BioGRID) [PMID 26638075]; CERCAM (IntAct/BioGRID) [PMID 32296183]; CFTR (IntAct) [PMID 36012204]; CHAT (IntAct) [PMID 32814053]; CHERP (IntAct/BioGRID) [PMID 32296183]; CKS1B (BioGRID) [PMID 35831314]; CLTC (BioGRID) [PMID 25982273]; COPS5 (BioGRID) [PMID 29226323].
LASP1 interacts with CRK (IntAct/BioGRID) [PMID 25814554]; CRYAA (IntAct) [PMID 32814053]; CRYBA1 (IntAct/BioGRID) [PMID 32296183]; CRYBA2 (IntAct/BioGRID) [PMID 32296183]; CSTF2T (IntAct/BioGRID) [PMID 32296183]; CTNNA3 (IntAct/BioGRID) [PMID 32296183]; CTTN (IntAct) [PMID 28877994]; CUL3 (BioGRID) [PMID 35563538]; CXCR2 (IntAct) [PMID 21876773]; CYSRT1 (IntAct/BioGRID) [PMID 32296183]; DAZAP2 (IntAct/BioGRID) [PMID 19060904, 32296183]; DCAF15 (BioGRID) [PMID 31452512]; DCTN1 (IntAct/BioGRID) [PMID 26638075]; DDB1 (BioGRID) [PMID 26344197]; DMRT3 (IntAct/BioGRID) [PMID 32296183]; DNAAF2 (IntAct/BioGRID) [PMID 26186194, 28514442, 33961781]; DNM1 (IntAct) [PMID 22665060]; DNM2 (IntAct) [PMID 22665060]; DNMT1 (BioGRID) [PMID 25982273]; DOK6 (IntAct/BioGRID) [PMID 32296183]; DPF2 (BioGRID) [PMID 28533407]; DTX2 (IntAct/BioGRID) [PMID 32296183]; EFTUD2 (BioGRID) [PMID 28515276]; EHMT2 (BioGRID) [PMID 25982273]; EIF4B (BioGRID) [PMID 26344197].
LASP1 interacts with EP300 (BioGRID) [PMID 33742100]; EVX2 (IntAct/BioGRID) [PMID 32296183]; EZH2 (BioGRID) [PMID 36517590]; EZR (BioGRID) [PMID 25982273]; FAM168A (IntAct/BioGRID) [PMID 32296183]; FAM168B (IntAct/BioGRID) [PMID 32296183]; FAM24B (BioGRID) [PMID 33961781]; FBF1 (IntAct/BioGRID) [PMID 26638075]; FBXO17 (IntAct/BioGRID) [PMID 32296183]; FGFR3 (IntAct) [PMID 32814053]; FGFR4 (IntAct/BioGRID) [PMID 35384245]; FHL3 (IntAct/BioGRID/HPRD) [PMID 16189514]; FN1 (IntAct/BioGRID) [PMID 19738201]; FOXH1 (IntAct/BioGRID) [PMID 32296183]; FOXO1 (BioGRID) [PMID 36964488]; FXR2 (IntAct/BioGRID) [PMID 25416956]; FYTTD1 (IntAct/BioGRID) [PMID 26186194, 28514442, 33961781]; G3BP2 (BioGRID) [PMID 25982273]; GAS8 (IntAct/BioGRID) [PMID 32296183]; GCM2 (IntAct/BioGRID) [PMID 32296183]; GFAP (IntAct) [PMID 32814053]; GOLGA2 (IntAct/BioGRID) [PMID 25416956]; GRIN2C (IntAct) [PMID 32814053]; GRN (IntAct) [PMID 32814053]; GSN (IntAct) [PMID 32814053].
LASP1 interacts with GUCD1 (IntAct/BioGRID) [PMID 32296183]; H3C1 (BioGRID) [PMID 25982273]; H3C10 (BioGRID) [PMID 25982273]; H3C11 (BioGRID) [PMID 25982273]; H3C12 (BioGRID) [PMID 25982273]; H3C2 (BioGRID) [PMID 25982273]; H3C3 (BioGRID) [PMID 25982273]; H3C4 (BioGRID) [PMID 25982273]; H3C6 (BioGRID) [PMID 25982273]; H3C7 (BioGRID) [PMID 25982273]; H3C8 (BioGRID) [PMID 25982273]; HAX1 (IntAct/BioGRID) [PMID 26186194, 28514442, 33961781]; HDAC6 (BioGRID) [PMID 35676659]; HGS (IntAct/BioGRID) [PMID 32296183]; HNRNPF (IntAct/BioGRID) [PMID 32296183]; HOXA1 (IntAct/BioGRID) [PMID 32296183]; HRAS (IntAct) [PMID 32814053]; HSPA1A (BioGRID) [PMID 32687490, 33961781]; HSPA1B (BioGRID) [PMID 32687490, 33961781]; HSPA7 (BioGRID) [PMID 32687490, 33961781]; HSPA8 (BioGRID) [PMID 32687490]; HSPB1 (IntAct/BioGRID) [PMID 26344197, 32814053]; HSPD1 (IntAct) [PMID 32814053]; HSPE1 (BioGRID) [PMID 26344197]; ILK (IntAct/BioGRID) [PMID 25852190].
LASP1 interacts with INTS11 (IntAct/BioGRID) [PMID 32296183]; KIF1B (IntAct) [PMID 32814053]; KLK6 (IntAct) [PMID 32814053]; KRT18 (BioGRID) [PMID 25982273]; KRT2 (BioGRID) [PMID 25982273]; KRTAP10-8 (IntAct/BioGRID) [PMID 32296183]; KRTAP12-4 (IntAct/BioGRID) [PMID 32296183]; KRTAP19-3 (IntAct/BioGRID) [PMID 32296183]; KRTAP19-4 (IntAct/BioGRID) [PMID 32296183]; KRTAP19-6 (IntAct/BioGRID) [PMID 32296183]; KRTAP26-1 (IntAct/BioGRID) [PMID 32296183]; KRTAP3-2 (IntAct/BioGRID) [PMID 32296183]; KRTAP3-3 (IntAct/BioGRID) [PMID 32296183]; KRTAP4-2 (IntAct/BioGRID) [PMID 25416956]; KRTAP6-2 (IntAct/BioGRID) [PMID 32296183]; LENG8 (IntAct/BioGRID) [PMID 32296183]; LGALS1 (BioGRID) [PMID 26344197]; LMO4 (IntAct/BioGRID) [PMID 32296183]; LPP (IntAct) [PMID 22665060]; LZTS2 (IntAct/BioGRID) [PMID 25416956]; MAP4 (BioGRID) [PMID 26344197]; MAPT (IntAct) [PMID 35063084]; MDFI (IntAct/BioGRID/HPRD) [PMID 16189514, 19060904, 32296183]; MED25 (IntAct/BioGRID) [PMID 32296183]; MGAT5B (BioGRID) [PMID 32296183].
LASP1 interacts with MKRN3 (IntAct/BioGRID) [PMID 32296183]; MYC (BioGRID) [PMID 29467282, 36424410]; MYO1C (BioGRID) [PMID 25982273]; NAA40 (BioGRID) [PMID 33916271]; NAPA (IntAct) [PMID 28877994]; NAPG (IntAct) [PMID 28877994]; NAT10 (BioGRID) [PMID 25982273]; NCL (BioGRID) [PMID 25982273]; NCOR2 (BioGRID) [PMID 25982273]; NEFL (IntAct) [PMID 32814053]; NFYA (IntAct/BioGRID) [PMID 26186194, 28514442]; NOXA1 (IntAct/BioGRID) [PMID 32296183]; NUPR1 (BioGRID) [PMID 32780723]; NUTF2 (IntAct/BioGRID) [PMID 32296183]; NXF1 (BioGRID) [PMID 26344197]; OPTN (IntAct) [PMID 32814053]; OR10H3 (IntAct/BioGRID) [PMID 26186194, 28514442, 33961781]; OTX1 (IntAct/BioGRID) [PMID 32296183]; OXER1 (IntAct/BioGRID) [PMID 32296183]; PAK1 (IntAct) [PMID 32814053]; PDIA5 (BioGRID) [PMID 25982273]; PECAM1 (IntAct) [PMID 32814053]; PFN1 (BioGRID) [PMID 34079125]; PGK1 (BioGRID) [PMID 25982273]; PHGDH (IntAct) [PMID 28877994].
LASP1 interacts with PIAS1 (BioGRID) [PMID 34537242]; PITX1 (IntAct/BioGRID) [PMID 32296183]; PLEKHA4 (BioGRID) [PMID 31091453]; PLEKHA7 (IntAct) [PMID 28877994]; PLSCR1 (IntAct/BioGRID/HPRD) [PMID 16189514]; PML (BioGRID) [PMID 34795231]; POLD1 (IntAct/BioGRID) [PMID 32296183]; POT1 (IntAct/BioGRID) [PMID 21044950]; POU1F1 (IntAct/BioGRID) [PMID 32296183]; PPP3CA (IntAct) [PMID 22665060]; PPP6C (BioGRID) [PMID 27684187]; PRKAR2B (HPRD) [PMID 12571245]; PRKG1 (HPRD) [PMID 12571245]; PRKG2 (HPRD) [PMID 12571245]; PRKN (BioGRID) [PMID 35256949]; PRNP (IntAct/BioGRID) [PMID 29791485]; PRPH (BioGRID) [PMID 34079125]; PRR20A (BioGRID) [PMID 32296183]; PRR20B (BioGRID) [PMID 32296183]; PRR20C (BioGRID) [PMID 32296183]; PRR20D (IntAct/BioGRID) [PMID 32296183]; PRR20E (BioGRID) [PMID 32296183]; PRR35 (IntAct/BioGRID) [PMID 32296183]; PSMA3 (IntAct/BioGRID) [PMID 25416956]; QRICH1 (IntAct/BioGRID) [PMID 32296183].
LASP1 interacts with RAF1 (BioGRID) [PMID 36244648]; RB1 (IntAct) [PMID 7877691]; RBFOX1 (IntAct/BioGRID) [PMID 32296183]; RBPMS (IntAct/BioGRID) [PMID 27107012, 32296183]; RBPMS2 (IntAct/BioGRID) [PMID 32296183]; RDH12 (IntAct/BioGRID) [PMID 26186194, 28514442, 33961781]; RDX (BioGRID) [PMID 34079125]; REL (IntAct/BioGRID) [PMID 25416956]; RHOXF2 (IntAct/BioGRID) [PMID 25416956, 32296183]; RIN3 (IntAct/BioGRID) [PMID 32552912]; RNF11 (IntAct) [PMID 32814053]; RNF38 (IntAct/BioGRID) [PMID 32296183]; RPL35A (BioGRID) [PMID 33961781]; RPN1 (IntAct) [PMID 28877994]; RPRD1B (IntAct) [PMID 28877994]; RPSA (IntAct) [PMID 28877994]; RRBP1 (IntAct) [PMID 28877994]; RSPRY1 (IntAct) [PMID 28877994]; SAFB (IntAct) [PMID 28877994]; SAXO4 (IntAct/BioGRID) [PMID 32296183]; SCLT1 (IntAct/BioGRID) [PMID 26638075]; SDC4 (IntAct) [PMID 28877994]; SEC13 (IntAct) [PMID 28877994]; SEC23A (IntAct) [PMID 28877994]; SEC23B (IntAct) [PMID 28877994].
LASP1 interacts with SEC24C (IntAct) [PMID 28877994]; SEH1L (IntAct) [PMID 28877994]; SEMA7A (IntAct) [PMID 28877994]; SEPHS1 (IntAct) [PMID 28877994]; SEPTIN2 (IntAct) [PMID 28877994]; SEPTIN3 (IntAct/BioGRID) [PMID 25416956]; SEPTIN7 (IntAct) [PMID 28877994]; SERPINH1 (IntAct) [PMID 28877994]; SET (IntAct) [PMID 28877994]; SETD1A (IntAct) [PMID 28877994]; SF1 (IntAct) [PMID 28877994]; SFN (BioGRID) [PMID 29226323]; SFPQ (IntAct) [PMID 28877994]; SGF29 (IntAct) [PMID 28877994]; SGTA (IntAct) [PMID 28877994]; SH2D2A (IntAct/BioGRID) [PMID 25814554]; SH3GL1 (IntAct) [PMID 28877994]; SH3KBP1 (IntAct) [PMID 28877994]; SHKBP1 (IntAct) [PMID 28877994]; SIPA1L3 (IntAct) [PMID 28877994]; SLBP (IntAct) [PMID 28877994]; SLC25A32 (IntAct/BioGRID) [PMID 26186194, 28514442, 33961781]; SLC25A44 (IntAct/BioGRID) [PMID 26186194, 28514442]; SMN1 (IntAct) [PMID 28877994]; SMN2 (IntAct) [PMID 28877994].
LASP1 interacts with SMTN (IntAct) [PMID 28877994]; SNAI1 (BioGRID) [PMID 25982273]; SNCA (BioGRID) [PMID 36634849]; SNRNP27 (IntAct/BioGRID) [PMID 28514442, 33961781]; SNRNP70 (IntAct) [PMID 28877994]; SNW1 (IntAct) [PMID 28877994]; SNX9 (IntAct) [PMID 28877994]; SORBS1 (IntAct) [PMID 28877994]; SORBS2 (IntAct) [PMID 28877994]; SPAG8 (IntAct/BioGRID) [PMID 32296183]; SPINT1 (IntAct) [PMID 28877994]; SPRY2 (IntAct/BioGRID) [PMID 25416956]; SPTAN1 (IntAct/BioGRID) [PMID 25982273, 28877994]; SPTBN1 (IntAct) [PMID 28877994]; SQSTM1 (IntAct) [PMID 28877994]; SRC (IntAct) [PMID 28877994]; SRRM2 (IntAct) [PMID 28877994]; SRRT (IntAct) [PMID 28877994]; SSR1 (IntAct) [PMID 28877994]; STAT1 (IntAct/BioGRID) [PMID 35140242]; STAT3 (IntAct/BioGRID) [PMID 25814554]; STAU1 (BioGRID) [PMID 36232890]; STOML2 (IntAct) [PMID 28877994]; STON2 (IntAct) [PMID 28877994]; TAS2R41 (IntAct/BioGRID) [PMID 26186194, 28514442, 33961781].
LASP1 interacts with TCF4 (IntAct/BioGRID) [PMID 25416956]; TEKT3 (IntAct/BioGRID) [PMID 32296183]; TEKT4 (IntAct/BioGRID) [PMID 32296183]; TEKT5 (IntAct/BioGRID) [PMID 32296183]; TERF1 (IntAct/BioGRID) [PMID 21044950]; TES (BioGRID) [PMID 28378594]; TFG (IntAct/BioGRID) [PMID 32296183]; THAP1 (IntAct/BioGRID) [PMID 25416956]; THAP8 (IntAct/BioGRID) [PMID 26186194, 28514442]; TINF2 (IntAct/BioGRID) [PMID 21044950]; TJP2 (IntAct/BioGRID) [PMID 22665060, 34079125]; TLX3 (IntAct/BioGRID) [PMID 32296183]; TNIP2 (BioGRID) [PMID 27609421]; TNS2 (IntAct/BioGRID) [PMID 32296183]; TRIM25 (BioGRID) [PMID 29117863]; TRIM27 (IntAct/BioGRID) [PMID 25416956]; TRIM28 (BioGRID) [PMID 29955894]; TRIM67 (BioGRID) [PMID 36215168]; TRIP13 (IntAct/BioGRID/HPRD) [PMID 16189514, 19060904, 21516116, 25416956, 32296183]; U2AF2 (BioGRID) [PMID 26641092]; UBQLN2 (IntAct/BioGRID) [PMID 32296183, 33277362]; UFSP1 (IntAct/BioGRID) [PMID 32296183]; UHRF1 (BioGRID) [PMID 25982273]; USP15 (BioGRID) [PMID 32671073]; VAC14 (IntAct/BioGRID) [PMID 32296183].
LASP1 interacts with VASP (BioGRID) [PMID 34079125]; VCP (BioGRID) [PMID 35562734]; VEZF1 (IntAct/BioGRID) [PMID 32296183]; VGLL3 (IntAct/BioGRID) [PMID 32296183]; VIM (IntAct/BioGRID) [PMID 32814053, 34079125]; VPS37C (IntAct/BioGRID) [PMID 32296183]; WFS1 (IntAct) [PMID 32814053]; WWOX (IntAct/BioGRID) [PMID 32296183]; YES1 (IntAct/BioGRID) [PMID 32296183]; YTHDF1 (IntAct/BioGRID) [PMID 32296183]; ZBTB9 (IntAct/BioGRID) [PMID 25416956, 31515488]; ZC2HC1A (IntAct/BioGRID) [PMID 25416956]; ZC3H10 (IntAct/BioGRID) [PMID 32296183]; ZDHHC17 (IntAct/BioGRID) [PMID 24705354]; ZDHHC5 (IntAct) [PMID 31402609]; ZNF764 (IntAct/BioGRID) [PMID 28514442, 33961781]; ZRANB1 (BioGRID) [PMID 35944360]; ZYX (IntAct/BioGRID/HPRD) [PMID 15004028, 22665060, 34079125].